# chemical compound excretion: decreased (4-mercapto-4-methylpentan-2-one)

Organism: Saccharomyces cerevisiae S288C
Source: Saccharomyces Genome Database phenotype annotations

Genes whose perturbation gives this phenotype (4):
- BNA3 (kynurenine--oxoglutarate transaminase): null, classical genetics PMID:16151133
- CYS3 (cystathionine gamma-lyase CYS3): null, classical genetics PMID:16151133
- GLO1 (lactoylglutathione lyase GLO1): null, classical genetics PMID:16151133
- IRC7 (cysteine-S-conjugate beta-lyase IRC7): null, classical genetics PMID:16151133; null, classical genetics PMID:18462383

Parent terms: is a chemical compound excretion: decreased
